# NONHSAG013523

Organism: Homo sapiens
Source: miEAA, NPInter mature

microRNAs (3):
hsa-miR-138-2-3p, hsa-miR-199a-5p, hsa-miR-199b-5p
